Organism: Homo sapiens
Source: ChEA3 tissue library, fibroblast
Content: genes co-expressed with the factor in samples of this tissue

Co-expressed genes (300):
CLIC5, IGFL2, CD58, BP-21264C1.1, ARL15, RP11-241F15.7, RP11-241F15.1, LYPD2, RNASE1, RP11-1281K21.1, ADAM5, TRAV32, RP11-2A1.1, IGKV1OR9-2, GPR15LG, ITM2B, TMEM178A, AC128677.3, GALR3, AC006539.6, BCAT1, DPY19L2P5, TSC22D1, SDCBP, SH3BGRL,
FEM1C, ANKRD20A9P, CCDC90B, NPSR1, RALA, CNBP, NUTF2P5, GNG5, SELENOF, OR6C66P, MTAPP2, WTAP, C18orf32, KDSR, RAP1B, GTF2A2, RNF13, UBLCP1, GPBAR1, UBE2D3, CD59, HNRNPH2, RAB1A, LSM5, SOSTDC1,
ISCU, NTRK2, CYP3A7, RAB18, SNX3, PNMA1, PDCD5, SARAF, PYURF, UBE2Q2, STK17A, CD164, EPHX4, CAPZA2, ATP6AP2, LYPLAL1, AZGP1, TNF, ADAM32, RP11-3B12.4, SNRPE, PPA1, KLF7, MED4, PNRC2,
PAX9, YWHAQ, WNT16, MT-ND4L, ANXA4, AP3S1, RAB2A, TSPAN3, XPA, PDHA1P1, GABARAPL2, MT1X, C6orf15, DNAAF2, CTBS, ZFAND5, GCSAM, PSMD10, KCTD8, TES, ARPC5, RWDD4, GOLGA7, GABRA2, DCTN6,
ARF4, JAG1, CCDC112, ETFRF1, AK6, KRT8P9, YAE1, CTD-2021K4.1, CALM2, SYF2, NDUFA5, KRT10, PAIP1, TCEAL8, SSB, DCUN1D5, NANOS1, RP11-307O1.1, REL, RP11-193I22.2, COX11, AASDHPPT, CHMP5, RP11-136F16.2, MCUB,
OR4F14P, UNC50, EID1, TUSC3, RNF180, ZFAND6, CCDC160, PIK3AP1, CMC1, RP11-752P2.1, S100A10, IFNAR1, RNASE8, UOX, CD9, UBE2E3, VBP1, GJB2, CD55, CLK1, P2RX5, RCHY1, SC5D, LY96, RNF103,
DCPH1, IGKV1OR2-1, FSTL5, TMEM9B, FCRLB, SRP9, PHLDA1, CTTNBP2NL, IGFBP6, PRSS23, CDH11, XXBAC-BPG170G13.31, TXNL1, TAF9B, IRF1, CLN5, GLMN, PPM1D, RP13-672B3.5, PPP2R3C, RP11-419M24.4, SCOC, CTD-2036J7.1, ERLEC1, MINPP1,
METTL5, ATG3, C3orf38, PDP1, NFKBIZ, IFNAR2, COPS2, C11orf71, FNTA, ETAA1, LRRC17, SERTAD2, PFN2, NCF2, SCEL, CDC37L1, WNT2, MRPS35, ARLN, TMEM230, TFG, RLIMP1, SBDS, LMBRD1, NAAA,
VPS4B, DNAJC10, MMP28, PDCD10, ANKRD12, CHURC1, MROH7, RMDN2, TXNDC9, RP11-403P17.5, CFLAR, RP11-437B10.1, ITFG1, CSGALNACT1, VMP1, HNRNPH1, SCP2, LAMTOR5, CHPT1, RP11-87N3.6, C6orf120, THEM5, SWT1, RP11-609L3.2, ESCO1,
NT5C3A, TENT2, INS-IGF2, RP11-331F4.4, CCSER2, RP11-46I1.2, PTHLH, UBE2G1, PRNP, PPP1R14A, FST, MORF4L2, SESN3, RBP4, UGGT2, SLC38A6, PERP, RAB6A, ECHDC1, EIF1B, SVIP, RP11-807H22.5, MTRNR2L12, DPY30, DNAJB9,
BLID, PSMD6, NOTCH2NLA, TRIM4, TNFSF4, CEP95, NEFL, METTL23, SMIM15, TIMP1, IKZF5, ADAM10, WFDC11, PRSS3, PSMA3, PPA2, YWHAZ, HOXA2, GLRX3, ZMYM5, BZW1, PPP3CA, SNX4, BLOC1S2, CAVIN2,
PPP1R3C, PPP2R5E, ZNF770, PCMT1, MTCO1P29, ORC4, TUBB3P2, RAMAC, ABI3, PPCS, NDUFB3, ANKRD18B, GLRX2, DNAAF3, BNIP2, MRPS18C, UFM1, TMEM106B, SMN2, ASAP2, NME7, SETP6, MORN2, FRK, ETV1

Transcription factor: KLF3 (KLF transcription factor 3)
